GO term: response to mercury ion
Species: Canis lupus familiaris
Database: Gene Ontology annotations
Description: Any process that results in a change in state or activity of a cell or an organism (in terms of movement, secretion, enzyme production, gene expression, etc.) as a result of a mercury ion stimulus.
Identifier: GO:0046689
Synonyms: response to mercury
Parent terms: is a response to metal ion
Child terms with annotated genes: detoxification of mercury ion (1); cellular response to mercury ion (2)
Aspect: biological process
Evidence codes: IEA electronic annotation

Genes annotated directly (1):
- SLC34A1 (solute carrier family 34 member 1): involved in, IEA

Further genes annotated to more specific terms (3):
- AQP1 (aquaporin 1)
- AQP2 (aquaporin 2)
- SLC39A8 (solute carrier family 39 member 8)
